Organism: Drosophila melanogaster
Source: Gene Ontology annotations
Aspect: biological process
Evidence codes: IBA biological aspect of ancestor; IEA electronic annotation

Genes annotated directly (1):
- CG9674 (uncharacterized protein): involved in, IBA; IEA

GO term: ammonia assimilation cycle
The pathway by which ammonia is processed and incorporated into a cell. In an energy-rich (glucose-containing), nitrogen-poor environment, glutamine synthetase and glutamate synthase form an ammonia assimilatory cycle, in which ammonia is incorporated into L-glutamate to form L-glutamine, which then combines with alpha-ketoglutarate to regenerate L-glutamate. This ATP-dependent cycle is essential for nitrogen-limited growth and for steady-state growth with some sources of nitrogen.
Identifier: GO:0019676
Synonyms: glutamate metabolic process via glutamine and ammonia; glutamate metabolism via glutamine and ammonia
Parent terms: is a glutamate metabolic process; is a L-glutamine metabolic process; is a nitrogen utilization
